Organism: Rattus norvegicus
Source: Rat Genome Database disease ontology annotations
Evidence codes: ISO sequence orthology

Genes annotated directly (1):
- Rfc4 (replication factor C subunit 4): ISO from OMIM; ISO from ClinVar PMID:25741868

Disease: MORIMOTO-RYU-MALICDAN NEUROMUSCULAR SYNDROME
This disease is characterized by incoordination and muscle weakness, hearing impairment, and decreased body weight.
Identifier: DOID:9009267
Synonyms: MRMNS
Parent terms: is a syndrome; is a neuromuscular disease
